# Familial atypical multiple mole melanoma syndrome

Organism: Homo sapiens
Source: Orphanet rare diseases and associated genes

Familial atypical multiple mole melanoma (FAMMM) syndrome is an inherited genodermatosis characterized by the presence of multiple melanocytic nevi (often >50) and a family history of melanoma as well as, in a subset of patients, an increased risk of developing pancreatic cancer and other malignancies.

Associated genes (1):
- CDKN2A (cyclin dependent kinase inhibitor 2A): disease-causing germline mutation(s), PMID:21249757

Identifier: ORPHA:404560
Parent terms: is a Genetic skin tumor or hamartoma; is a Inherited cancer-predisposing syndrome; is a Rare skin tumor or hamartoma
